Organism: Danio rerio
Source: FishEnrichr
Each entry lists genes taking part in a curated pathway.

## Caffeine metabolism
Genes: zgc:101040, si:dkey-78a14.4, zgc:103601, xdh, uox

## D-Glutamine and D-glutamate metabolism
Genes: glsa, glsb, glud1a, dglucy, glud1b

## Phenylalanine, tyrosine and tryptophan biosynthesis
Genes: il4i1, got1, got2b, got2a, pah, tat

## Phosphonate and phosphinate metabolism
Genes: chpt1, cept1b, pcyt1ba, pcyt1bb, pcyt1aa, pcyt2, pcyt1ab, selenoi

## Riboflavin metabolism
Genes: enpp1, rfk, flad1, acp5a, blvrb, acp2, acp5b, acp1

## Sulfur relay system
Genes: ctu1, ctu2, mocs3, nfs1, urm1, mpst

## arhgef1a
Genes: si:ch73-61d6.3, rac1b, rock1, myhb, rapgef2a, rac1a, rac1l

## Vitamin B6 metabolism
Genes: pdxka, pdxkb, aox6, aox5, phospho2, pnpo, psat1, pdxp


Collection: KEGG 2019
